# NPAS3 (neuronal PAS domain protein 3)

Organism: Homo sapiens
Source: ChEA3, GTEx co-expression library
Content: the 300 genes whose expression follows the factor's most closely across GTEx samples

Co-expressed genes (300):
BCAN, TTYH1, MLC1, MT3, HEPACAM, PTPRZ1, SCD5, MIR9-1HG, LIX1, GABRG1, FAM181B, ADCYAP1R1, CTNND2, FAM107A, MIR9-2HG, BAALC, CDH20, ARHGEF26-AS1, SOX2, GPR37L1, TUBB2B, DCLK2, POU3F2, PHACTR3, MED29,
CSPG5, POU3F3, AQP4, GPM6B, STOX1, LINC01114, NKAIN4, OBI1-AS1, GAREM2, SFXN5, NR2E1, GPRC5B, GDF1, NTRK2, MTSS2, FAM171B, DTNA, NLGN3, NTSR2, ACBD7, PSD2, SLC25A18, SLC1A3, AHCYL1, ENHO,
ETNPPL, PCDH9, IL17D, WDFY3-AS2, TNR, KCNJ10, FAM168A, C18orf32, NDP, HHIPL1, METRN, WASF3, KCNIP1, LHFPL3, GABRA2, AIFM3, PEA15, LSAMP, OLIG2, MEGF10, OLIG1, NDRG2, PANTR1, ARNT2, DDAH1,
CRB2, GLUD1, PHYHIPL, OMG, NCAN, SLC6A1, KBTBD11, CTNNA2, MMD2, GNAO1, PCYT1B, FMN2, ATP1B2, SLITRK2, GRM3, CRB1, PLEKHB1, PHLPP1, PPP2R2B, CADM2, PALM, CPE, SLC39A12, AMER2, CABLES1,
SLC1A2, RGS20, PAAF1, ITPK1, FBXO2, LRRC4B, RFTN2, MRO, GRID1, GPC5, SLC18B1, YWHAE, STON2, DSCAM, THRA, DLL3, VAC14-AS1, OSTM1-AS1, CLIP2, LRRC3B, ADORA1, TSC22D4, ALDH7A1, ADGRB1, NACC2,
DBX2, MAGI2, APC2, PON2, LYPD1, ADCY8, SEPTIN7, CACNG7, PTPRA, NWD1, RANBP3L, DIPK1C, ASB3, NCAM2, ASTN1, PPP2R2C, MTURN, ATP1A2, DPYSL2, SYT11, ASPHD1, KLHL32, NR4A2, B3GAT1, SCG3,
GET1, TSR2, AMZ1, ENOPH1, SMOX, OPHN1, ALDOC, LHX2, ASIC1, NRG3, LINC02123, CDIP1, CPNE6, PPP2CB, C12orf76, ASPNAT, CHST10, NORAD, PLPPR1, IGIP, HMX1, SHISA7, KIAA0930, ITM2C, CST3,
GDF11, PRTFDC1, DEAF1, LGI1, FEZ1, SRI, OLFM2, SMIM45, PTN, PCDHGC3, FAM120C, TMEM132A, POLR3H, ELFN2, VSTM2B, ROM1, TSPAN7, TMEFF1, HSD11B1L, ABI2, FGF1, AGAP1, TP53BP2, HIPK2, ANKS1B,
LANCL2, GABBR1, ELOVL2, USP46, RAB11FIP4, FAM171A1, BDNF-AS, CDH4, GPR143, KIF1A, RASL10A, SNN, FOXG1, MDGA2, ALDH5A1, SNPH, MAPK10, PAQR8, LRP1B, NIM1K, CSAG1, SLC48A1, SOX8, BRINP2, KIF5C,
LOH12CR2, GRIK4, TRIM2, BEX4, PITPNC1, ARL6IP1, GNA12, LINC01998, CACNG4, QKI, CHST1, B4GALNT4, GPM6A, VXN, FXYD7, SCRG1, HDDC2, SEPTIN4, ARL3, CASKIN1, SALL3, COPS9, BRINP3, LINC00641, NKAIN3,
ADCY2, RLBP1, DLG2, ZNF428, ATAT1, SERP2, SLC35F1, ENKUR, KIAA0319, RAB41, RAB40B, ABAT, FAM219A, DNAL1, JAKMIP2, STMN3, BTBD17, HCN2, HDHD2, CA11, CSMD3, TNIK, ACSBG1, CORO2B, LMTK3,
RAP2A, SLCO1A2, TMEM229A, NCAM1, ITPKB, SDC3, BRINP1, TBCB, FAM169A, BRD3OS, LINC00320, GMFB, PMP2, GPR27, ACSL6, MAPK4, C1QL2, MCF2L2, MAP3K10, HDAC11, SHTN1, ALDH6A1, NUDT3, LINC00499, CDK2AP1
